CTCF_Caco-2_hg19_2 (part 2 of 3)
Homo sapiens, Harmonizome dataset ENCODE Transcription Factor Binding Site Profiles

Set type: transcription factor binding site profile
Association: gene-transcription factor binding site profile associations by binding of transcription factor near transcription start site of gene in cell line
Measurement: transcription factor DNA-binding by ChIP-seq

Genes, continued:
PPFIBP2, VAV1, RAB3A, METTL21A, GPHN, SNORA7A, ACER3, PTPN18, NID2, CRACR2A, OR2A25, GDF1, NCBP3, CBX6, YBX3, TARBP1, DGKH, FAM161A, ZNF485, PPP1R14A, MRPS16, KLHDC10, LCN10, GPC3, SCAMP3,
KPTN, FNDC8, CETN4P, NFKBIL1, AMDHD1, MRPL30, DTWD2, SETD6, TECPR1, ZNF646, GSR, ALKBH8, YAF2, ETV7, MMAA, PRMT1, SUB1, MARS1, SLC12A9, LOC441242, CAMTA1, EZH1, TECTA, KCTD6, MYBL1,
DNPH1, HEXIM2, LRRC41, TSPAN6, ZNF140, CCZ1B, NOPCHAP1, MIR601, NTSR1, MIR17HG, PLPP6, GABRB1, MRPL17, IL6ST, CLUH, METAP1, HSPA8, SETBP1, PIK3R1, LOC339568, BAIAP2, MIR18A, PPIB, SRP54, TRAPPC1,
RIF1, SMIM12, ISM1, SUFU, UMODL1-AS1, F3, ZBED5, CRIPT, TUBB4B, RTN4, LINC00574, EPB41L5, ZW10, LOC728743, GMPR, STPG1, MIR320B1, ZC3H12C, VANGL1, ARAP1, MLF2, LRRC1, SLC7A5P1, CYCS, PUS7,
PCDHGB6, AP3M1, KDM2A, TEX261, CDH23, LATS2, ALDOC, STAT1, LOC100288748, LIPT2, GSN, RSF1, MAP1A, PEDS1-UBE2V1, UBE2W, MPPED2, NSMCE1, HELZ, CYP1B1, MT1IP, SLC1A4, CRABP2, MAP4K3, KPNA3, PARVA,
PPM1H, GALK1, FPGS, ECEL1P2, HEATR5A, COP1, TCTN3, MBNL2, WNT2B, OSBPL10, DHRS4, SRF, TNK1, VAMP4, MAPRE1, TAF7, RP9P, USP32, IRF3, NUDT22, ZNF114, CALR, KCNJ5-AS1, ORC4, ABCD4,
CATSPER4, POLR2B, MIR4443, MATCAP1, MSH3, GRK4, BEND6, UBE2A, MIR762, CDC42SE2, DDX20, DNM1L, STXBP4, FBXO11, ZNF37BP, MIR4295, SFT2D1, ENDOG, FAM215A, ISG20, TSC22D3, MIR1226, ARID1A, FHIP2B, LOC100506469,
RPP30, PCGF1, TCF7L1, TNFRSF10D, ADAMTS16, LRRC38, SNORD36B, TIA1, SLC45A2, MATN1, ABCD1, ZNF593, PRUNE1, CHMP2A, TTLL6, EPCAM, SLC35F2, DHCR7, LIF, SOCS5, BOD1, CACNG1, DIPK1A, GGT8P, MLH1,
PLEKHH3, RABAC1, MYCBP2, TMT1B, MIR4757, ITGB5, GET4, CLASP2, REX1BD, FEZ2, SOX12, THBD, RPUSD4, CACNB3, TRIM47, TEAD2, ACO1, RPL10, RFT1, DNAH12, PELI2, NAA40, TMPO, SNX19, ZNF576,
ERP27, SLIT2, C8G, POU2F3, SNX9, H2BC10, PSMD3, MIR1322, PHF7, SLC27A3, MIR100HG, GLE1, H2BC21, ANKRD20A3P, TUBB3, CISD3, PSMD13, HSCB, PRDM10, ZNF627, PAK4, JMJD1C, PALD1, PPARD, DHODH,
CPLANE2, TBX3, TMEM70, CIITA, MTFR1L, RETREG3, DHTKD1, TK2, ATP8B2, NUDT3, ZNF799, MIR3661, CDKN2AIP, NUP85, INHBE, WAC, ACTR3, ELK4, FANCI, KLLN, INO80B, MAT1A, CDC14B, ATP6V0C, GDPD2,
CTSA, IMP4, SEPT5-GP1BB, NCKAP1, ZNF577, ZNF280C, ECI1, LRIG2, KCNH8, DDX41, LURAP1L, HMBOX1, TWF2, DCUN1D4, KIZ, HAS3, PUF60, RSPH3, TMBIM4, TERF2, ZNF185, EEFSEC, AP4E1, SKA3, LKAAEAR1,
SFTPA1, HOTAIR, LOC727896, HTR3B, AIMP2, COCH, LOC389765, HOXB9, UCN3, ZCCHC18, EDAR, OPRM1, HACD3, COTL1, PLPPR1, FBXO33, UBOX5, PYCARD, FAM32A, MZT2A, TRIM37, CHST12, FAM107A, ESRRA, BICD1,
NECTIN2, CHRDL2, ZNF83, TCF25, WIPF2, ACVR1C, ATP1A1, ITPR2, SRXN1, PSG2, ERCC6L2, UCP3, TMEM31, CXorf58, MINDY1, DAPK1, SNX10, FBXO9, GXYLT2, DOCK8-AS1, DICER1, SLC17A1, STOML2, ZFP62, ZKSCAN2,
CAPZA2, SYT17, PPP1R3D, HNF1A-AS1, CPZ, HYKK, FXYD5, TNS3, LRRC61, IGF2-AS, BLOC1S2, MPV17L2, BCLAF1, PPP1R3A, ABHD16B, RASGEF1C, TCF7L2, NECTIN3-AS1, RAB3GAP1, THAP2, ZNF815P, CCDC38, TYRO3, SNX16, GASK1B,
TMEM51-AS1, SLC38A10, PILRA, AIP, CMIP, BRF1, CRYM, ACSS1, RNF31, SULF2, USB1, SLC16A6, ANXA2, PLXNB3, ADISSP, TGFBR2, TGFB2, WDFY1, CEP162, CENPBD1P, IKZF3, FAF1, ZPBP, RIOX2, KBTBD2,
ADORA1, EIF4A2, FAM241A, TMEM183BP, CCL13, BRAF, EID2, CDK8, HHEX, CLIC4, MOV10, DPP3, ECHDC2, CFAP77, RALGDS, MS4A8, NEURL4, EXOC7, TAMM41, MACC1, BACH2, SPDL1, KHSRP, PCDH12, HROB,
LDB1, PABPC1, DIPK2A, SDF2L1, LIMA1, LOC643923, GCHFR, ZFP91-CNTF, KDM3B, EGFR, IFT70A, MIR1-1, MIRLET7I, BCAM, HOXA13, DDX50, PDE5A, ST3GAL5, TLX1NB, UBE2G1, PLA2G12B, CDK2AP1, EMP2, GBA1LP, MIR4784,
IRGQ, PIKFYVE, HADHA, ACOT13, HNRNPA3, GDAP1L1, HERPUD2, PPHLN1, EMC8, MTFR2, LOC730101, OXSR1, ERC1, CMTR2, RPL39L, SCARNA2, NDE1, CSF3, PTMS, EIF2S2, IQCC, ACOT4, DUSP13B, MAN1C1, MAPK8IP1,
PTEN, UBR2, C2CD3, KAT8, CCAR1, B3GNT5, LOC285847, CHCT1, PRIM2, PDLIM1, NIBAN1, ACYP1, ARSB, PHYH, BAG1, ZNF565, C19orf12, NECAP2, IZUMO4, GNAI3, CSHL1, CGB2, NOG, UQCC4, ALCAM,
NR2C2AP, ALS2CL, BICRA, CAMK1D, AZGP1P1, UBE3D, COPS4, ADRM1, SRSF3, PCBD2, ZNF777, SPEF2, MUCL3, MRPL16, IRX5, ITGA3, MIR4323, HOTTIP, SARM1, PLK1, GPR68, SLC25A5, LOC81691, GFI1B, PHKA2,
NR5A2, RAB18, HOXB8, PSG10P, REL, DCLK2, FAM201A, AHCYL2, MRPL39, LPP, CAB39, NIPA2, TMEM143, GIT2, COPZ1, CMC1, RPL22L1, COQ4, SNAR-G1, NRF1, DMRT2, RTN1, HMGXB4, FASTKD5, CCDC159,
WWC3, CDH15, CTPS2, SLC2A4, RSBN1L, PELI3, BTN2A1, INPPL1, NOL3, ATP8B3, MIR4691, MRPL11, NCEH1, FAM171A1, CEP104, TOMM34, ZNF525, SNORD4B, GTF2H2C, GALNT4, CHEK1, NPR3, ZRANB2, IMP3, INTS6,
FUT8, PLCZ1, MAN2C1, TP53RK, ABCB10, ARHGAP20, PARP1, SEC24C, DMKN, HPCAL1, GCLM, ANKRD11, HNRNPR, METTL24, MGST3, ZBTB47, PPIH, CALM2, TYW5, MGAT4B, CT62, IRF1, POU2AF3, RPS3A, GOLT1A,
BGN, AGAP11, RPL7L1, TMEM109, EIF2D, CREB3L2, MIR3190, GGNBP2, NPDC1, SPEF1, NICOL1, OTUB2, GGH, ROBO4, UBXN4, DRG2, ELP5, NKAIN3, XTBD1, SH2B1, MSRB3, PACSIN2, ALG13, EI24, SNORA6,
PCSK4, CGB7, TPR, OTUD4, ERCC6L2-AS1, BBS4, AQP6, SDHAF1, TOLLIP, SCRN3, LOX, ARG2, PARP12, HINT2, TP53I11, PGLYRP2, MGAT2, CD300LG, C1orf210, VTI1B, LETM1, FAM222B, PUM2, TGFB1I1, TP53INP2,
DHFR, PMS2P5, CEACAM3, SEC14L1, RGS20, CBX3, ZNF488, RBM8A, FAM174B, TAFA2, OGDHL, INSYN2B, MIR3648-1, CD163, RPN2, PIM2, CPSF3, CBX8, MEMO1, SYNRG, MRPS28, DDHD2, ZBTB37, MAP3K6, METTL8,
TSPAN5, RASSF5, HOXC10, SDHAF4, PAIP1, SPOUT1, MRPL1, MAPK8IP3, SSR2, E2F6, THAP12, NTHL1, PRKCD, BMERB1, AGTRAP, VPS50, MAGI1, ENC1, LY75-CD302, TMEM97, ZNF268, HPS1, NXPH1, DEFB121, CUL4A,
CYREN, ZNF580, KLHL21, SMAD5, GGT7, SENP3, TRAPPC5, PPIA, SCN3A, RPLP2, HES1, TMEM116, ATP13A1, CHMP5, SOWAHC, SPOCK1, RNF44, PTH2, CATSPERD, ARHGEF40, CHTOP, AP3B1, VSIG10, STAT2, DBIL5P,
LOC100132111, COL27A1, TNK2, PTGS2, PHC3, FSD1L, TRABD2A, MAP2K7, UNKL, WWOX, METTL23, MZF1, SDHC, KATNA1, HOXB2, KIF26A, RND1, ANKRD18A, TKFC, ITPK1, FAM220A, MIR1248, AMFR, GTF2I, NUDT7,
PACSIN3, TAF15, ZNF438, GRIA4, DNAJC9-AS1, SLC48A1, MIR4739, NFASC, BCL6B, NOA1, SLC7A6OS, SGMS1, VIRMA, RBM17, FNIP1, HMOX1, APBB2, GLI3, RIN2, BTBD10, TMCO6, RPS29, MIR4273, PTMA, FOXA2,
FAM24B-CUZD1, EPHA5, WDR73, STXBP3, HOMEZ, RND2, POLR3H, TBC1D2B, ISCA2, TONSL, RAI14, NKD1, TSPOAP1, LOC153684, LENEP, CCDC80, MICAL1, BCS1L, B3GALNT1, PLA2G7, BCL2L14, H2BC26, SPC24, TRIM46, PTBP3,
CITED4, INSIG1, TGOLN2, CBL, NDUFB7, MRPL41, GUSBP2, LHX4, KCNH1, TRIO, SNHG12, CXXC5, NHLRC1, EFCAB11, TNFRSF10A, SCGB2A1, MRM3, MIR3158-1, DEGS1, SLC36A4, RCBTB2, AFAP1L2, NDUFAB1, ART4, ELP6,
JMY, GAPVD1, UBE2T, IL10RA, FNDC5, MED25, KIFC3, FRG1, PEX7, MEX3B, FLVCR1-DT, SMIM29, VTRNA1-2, CHN1, LMAN2L, PHLDB3, LINC00160, POGLUT1, DHX35, CENPF, FCRL6, WDR91, ALKBH5, ITGAV, HSD17B12,
OXGR1, NRP2, RPL23, ADRA1B, DMAC2, RNF126, NRP1, EMC2, GNMT, ZNF788P, BLM, DRC4, WBP11, SETD5, ABCB6, ADD2, RUSC2, FLJ45513, PRR5, ZNF584, MIR22, EML6, HMGN3, PLK2, ARIH2OS,
SRRT, TMEM126A, BCL2, ALKAL2, HNRNPUL1, KIF14, SLITRK5, TSPAN2, DPAGT1, ENOPH1, GBX1, ETV1, LOC284632, PEX5, TRUB2, MIR3613, MIR1224, MIR4500HG, MYL12A, PPOX, VPS33A, TLN1, TRRAP, SETD7, FBXL3,
ITGB1BP1, NUDT18, BBS12, TCERG1, IFT38, IDH3G, HLF, ACSS2, LRP6, FAM156A, PSORS1C2, CDK13, RAD51D, EXOSC5, SEPTIN9, CD80, SLC30A4, TMEM245, PKP2, SNX5, STK17A, FXR1, CDK5RAP1, ZCCHC12, U2AF1,
SUPT3H, KLHL42, DNAH7, MRPL55, GNPTAB, EIF4G2, ASRGL1, CDPF1, MGME1, TMEM105, ATG12, ANKRD16, SNRPD1, CHRNE, CIAPIN1, CHST15, ADAM17, EIF5B, LOC100507250, LOC100129361, PLRG1, SBDSP1, GTF2F1, CDH13, OTOP2,
ANAPC1, NHEJ1, PIH1D2, SIK2, CMTM3, ASPHD1, RAB24, ZBTB45, MATN4, KIFBP, EFNB1, TSTD1, ANAPC10, ARHGEF12, OTULIN, OPA1, SMIM3, RHPN2, KLHL20, ERF, TMEM259, PPM1D, DRAM1, DSCAML1, CDC16,
SNORA16A, BTG1, BCL2L1, C8orf76, SBK3, EPB41L2, GPR176, NCBP1, KRTCAP3, ABCC3, CFAP58, PSG11, ANKK1, BABAM2, TFE3, SLIT3, ZNF622, ZNF674, MIER3, PARD6B, RRAGA, XKR8, PHAX, SOX4, SELENOS,
LOC100507557, MIR138-1, RRP1B, LDLRAD4, EP300, ILK, WDR45B, SCNN1A, ERI2, CCZ1, PIR-FIGF, GIPC3, MYO1F, COX11, BCAR3, TYW3, ZNF260, NSA2, CERT1, HAPLN3, CTXN1, RNLS, OPTN, ABCC4, SPSB1,
ELOVL4, PSEN1, FOXA1, MGA, HMGA2, RAB34, C1GALT1C1, STXBP2, GALNT11, ST13, INPP1, PBLD, AP1G1, LOC100652770, AGAP2, TCN2, PABPC4, CNNM3, SGCE, BBOX1, SNX13, UBALD1, TMEM131L, ZDHHC8BP, RNF216,
FHIT, MIR1915, BBIP1, OSER1, GPR142, SKIC3, TMEM184A, SLC32A1, ZBED3, HSD3B7, GRK6, ASB12, AK3, NME1, AIPL1, COL26A1, EIF2B5, TTLL4, KCNN4, LAMB1, NFKB2, INTS8, GRAMD1C, NDUFA6, POLR3A,
PHACTR4, SMTN, ATP6V1G2, ZBTB33, GLCE, RPS3, ZNF574, TPGS2, MIR1324, EMC9, ZNF559, CDH3, ASF1B, ATL2, TMEM229A, PRKCQ, ABHD15, ZNF280B, GID8, MC5R, MARCHF3, SMS, TMUB2, ECEL1, INAVA,
UBQLN1, ACOT7, MT1F, FBXO6, TBP, NOB1, NADSYN1, LIN7C, ANKRD20A2P, IRF2BPL, SPTLC2, SLC7A5, CD209, LRRC15, TMEM92, DGKE, PRTFDC1, EOMES, PLCB2, SPAG17, PSMD6, NUCKS1, CYB5R1, MIR3678, LOC646903,
RIPOR3, UQCRQ, MAST3, RMC1, CDK18, DDX6, SINHCAF, LOC145783, LOC148413, ENKUR, AAK1, BIN1, YJU2, NTPCR, LAMTOR1, ZNF512B, RIOK2, RPS15, LEO1, ARHGAP40, MMP11, MAP3K15, ARHGAP24, IFIH1, RAB11FIP5,
IFI35, POGLUT2, GREB1L, VANGL2, PCDHA2, VKORC1, DPM1, POC1B-GALNT4, MIR4651, VPS26A, LRP1, SLC4A3, TMX4, TUBB2A, PMS2, ASF1A, FBXO4, ZNF701, RUFY4, CSMD3, ELOVL7, CREB3L4, CCNG1, OCA2, ASNSD1,
EMX2OS, ANKAR, AGO2, HNRNPH1, FUT2, AP3S1, TNR, FGD6, POC1A, SLC39A13, SAMHD1, AKAP9, LARP7, TOMM40L, JRKL, N4BP3, PDE4A, DNAJC21, TTC22, ZFP64, CXCL2, PPP1R12A, WFDC10A, RPL15, WDR41,
ORAI3, ZNF764, PAN2, UROC1, CHKA, ID1, BTF3, CERCAM, ZNF695, GDF9, TUT1, MIR1260B, TMEM102, ANAPC7, ANKRD17, SPAG9, UBE4B, G3BP2, ZFX, SSR4, FAM169A, ENTREP3, SESN3, LCE3A, WASL,
ESM1, GFPT1, PC, COLGALT2, CXXC1, THOC2, GALNT10, ALG5, STYK1, PDE9A, PKNOX2, IL36R, CBX2, BOLA3-DT, RAB7A, CBFA2T2, C7orf25, DEF8, DOCK3, RTBDN, CST9, COL5A1, SPATA2L, E2F1, INS,
SEC14L5, TNFRSF1A, MIR4674, SAMD1, CIC, PPCS, CABIN1, C20orf203, LOC644838, TAPBPL, GFI1, TPBG, KATNB1, JADE3, FDX2, FBXO46, RPL10L, NECTIN1, ARMC10, BMP2, REEP4, EIF3B, FRAT2, STKLD1, SGSM1,
CELF3, SPATA13, RNF11, C1RL, MIR4695, B9D1, CXCL12, FAS, MYL6B, SNX33, SLC50A1, FLJ33581, PFDN4, MCCC2, VASH2, UNC5CL, ORC1, PRSS50, FZD4, DDIAS, DHX34, IFT20, GAB4, IQGAP2, NPTXR,
SELENOT, C17orf58, PMEPA1, OSR1, FBXO2, AMPD3, KIAA1191, ZNF502, KCNA7, ELAVL3, DHRS7, ATE1, ANGPTL4, LOC284950, FGFR2, FERMT1, OCLN, WSB1, WFDC2, CASP6, PLCL1, MAX, AAAS, UCK2, NRBF2,
C9orf40, SSMEM1, MLLT6, H4C2, ZNF281, SQLE, ENPP1, WDR93, CCT2, PSEN2, LMCD1, RBM45, EPN3, STRAP, TBC1D8, STK39, LYPD1, IPO7, PFKP, TTC33, ELMOD1, DNMT3B, KRTCAP2, NIPAL3, N4BP2,
DUSP11, NFU1, TRAPPC13, LGR6, GZF1, TMEM167B, ROBO3, SVIL, EIF3F, POM121, SLC22A9, GPATCH4, LINC00273, FSAF1, NIPSNAP2, MED23, ZNF746, CABP1, SLFN5, UNK, SUGT1, RASL11B, STK25, GPD2, ZNF462,
FLJ33534, CNIH3, ZNF22-AS1, RPL5, MRPS34, RRM2, CFAP69, ZFP36L2, PXDNL, POLR3G, TMX1, CNTD1, CHP1, USP28, DZIP3, WDR86, SERTAD1, ADAMTS19, TIAM1, STRA13, RBM3, TUFM, CCDC59, PPP2R5A, GADL1,
COL14A1, KLHDC9, PLPP1, SLC25A23, ERGIC1, GID4, XKR5, NEK5, COL19A1, MED10, EPHA2, MIR942, CADPS, MIR142, NPTN, GAK, RUNX1T1, GLIPR1L1, C1orf56, FXR2, FAM111A, SPRY4, PSMB1, HNRNPH3, EMID1,
ALOX12P2, ATP2B4, SRRM4, VCF2, RCOR2, PANK4, CDKN1C, TTC9B, TEN1, POP7, MDH2, IGHMBP2, ZDHHC24, RELT, ZC3H10, IDH3B, CDON, SERPINB1, CATIP, KIF11, KIF15, ARMC1, RNF144B, EMX2, EPHA6,
DCTPP1, GGCX, ZNF436-AS1, CPED1, ARFRP1, HDGF, SOX1, ESS2, DDX60, IL11RA, HOXC5, CASC2, CADPS2, TPST1, PRDX3, L3HYPDH, MNAT1, CDR2L, DENND4B, S100A13, CARM1, RIPK4, ZNRF2, FAABTP, ZMIZ1,
TUBBP5, STK3, TM2D2, MYO1D, SLC26A4, CHEK2, WDR5B, ARTN, STMN3, ATOX1, NIF3L1, ZSCAN20, NPR2, RTL10, PPP1R3E, CHPT1, SLC68A1, IDI1, SFXN3, RPL36, RIMS4, PNMT, CD300LB, CLEC12B, CEACAM1,
CUTC, GPRC5A, USP4, ZNF354A, MIR4678, DISP3, GBF1, RTKN, PHLDB2, ZBTB7B, CFAP410, CRB2, LRRC49, EDARADD, MAST1, EMG1, CFAP251, TMEM126B, MSANTD1, ALOXE3, SPAST, EXOC2, DDX5, MIS18A, TGM2,
KIF21A, MAP3K14, PBXIP1, LMNB2, HSD17B10, ABHD17A, SPDEF, AGRN, WSCD2, MOGAT1, TRMO, SLC27A5, CYP46A1, CPAP, CDKN2D, LOC100130093, KLC3, AQP3, MIR143, STK32B, SP4, ZNF786, MAP3K12, RDH13, GLRA2,
FANCL, DIRAS2, PDCD1, LOC728730, CCS, TSR1, HOXA5, DDAH2, CCR10, ZCCHC8, MIR9-1, PFKM, ABITRAM, TBC1D16, WDR6, LIPA, STXBP1, ZNF341, ZNF487, CABLES2, VTA1, BRMS1L, PDGFRL, CNOT3, DNER,
TPRA1, INS-IGF2, HOXD13, FOXN2, C1orf220, ST8SIA6, NRBP1, ACP1, B3GALNT2, DDX11, DOC2GP, MAPK13, MTA2, INTS9, COX20, TMTC4, S1PR2, TOM1L1, ZNF670, XPO4, EFCAB13, ATP12A, XPO5, MIR202, CIAO2A,
PRPH, LOC440028, NCAPG2, TMEM161A, MIR4472-2, HSDL1, ACSL6, REEP3, RMDN1, ZBTB42, XRCC5, FAM177A1, TMEM63B, SP5, ZNF830, MIR3148, FRAS1, TLX1, DLEU2, MRPL48, ANXA6, FICD, RGS9, MOAP1, INSL6,
CGNL1, KCNF1, THAP6, CFD, KRI1, TRIOBP, ATAD2B, SNORA71E, CRY1, VWDE, KLHL18, HNRNPU, MEAF6, BASP1, CFTR, SPTAN1, MIR4488, TYW1, PSMC4, COL22A1, CENPB, UBQLN3, ZNF564, DUSP12, SLC15A4,
AP1AR, DDX31, SLC12A7, TPD52L2, MBLAC2, RBPJL, NPC2, PLEKHA8, MYBL2, MGLL, AANAT, TEX55, PLAU, SPEG, TUBA1B, TSPAN12, KCNC3, PDCD2, PVRIG, ELP1, MIR3124, PELO, RRBP1, H2BC9, SNRPB2,
RBM22, NAT10, INSM1, POLR2G, PXDC1, RAP1GAP, HIKESHI, CLSPN, PROCA1, DVL1, SLC66A1LP, FNTB, SLC14A2, MOSMO, SREK1, MACROD2, WDR74, ACOXL, HEXB, SEPTIN4, DUSP14, SLC39A8, ADCK5, MIR29A, OSBPL8,
CCPG1, WARS1, DNAJC6, TGIF2-RAB5IF, GALNT2, TMEM14A, INKA1, ZSCAN10, TYMS, DPY19L1, LIG3, MIPOL1, LOC113230, ACTL10, NAB2, WRNIP1, COL21A1, SNORD36A, ZNF573, RHOF, NUDCD2, LOC339593, CSTB, PDK2, NAXD,
TMEM114, WBP4, NMNAT1, ACAT2, FBXO16, FRMD5, FAM229B, SIDT1, EOGT, SSNA1, SUSD1, EXTL3, IGSF22, F7, PPA2, KIF2A, BPIFA2, PSMD5, MSL1, ODF2L, RRAGB, FKBP7, SLC44A3, GPR157, SPATA6L,
PFN3, NPPA-AS1, LOC645513, MIR191, TSEN54, ALG11, LOC727710, DDX18, MIR4672, RPL36A-HNRNPH2, VPS36, USP13, DUSP1, TPD52, LRP10, LPXN, LOC100131496, LOC100379224, CCL16, DRC8, ETV4, BAHD1, SHCBP1, CCDC43, PRKCSH,
SNHG7, AFF1, MIPEP, CCDC184, TRADD, MTF1, SRI, NEMF, TRIM5, LENG9, TMEM229B, S100A10, RABEP1, PLAGL1, CGB1, MCL1, TNPO3, PTPN4, C1QTNF1, CHRNA7, RNF2, GPR55, RGL1, HDAC10, TAF4,
MARCHF6, KCNA2, COXFA4L3, RBFA, POMP, BACE1, GPCPD1, SERF2, ALDH1B1, PHKG1, ARHGAP22, PROM1, RPTOR, SSBP4, SLC20A1, ARB2A, TENT5A, EFHD1, PMPCB, FMNL2, ZNF546, TBC1D7, MINDY2, SLC43A2, ABCA15P,
ASB3, KNOP1, APLP2, TBCA, CCNJL, ADAMTS7, NT5C2, ACTR1A, UFL1, PRDM1, ATF6B, GSTA5, USP36, MTRNR2L2, GLRX2, ZFYVE9, CTSZ, QDPR, MLKL, ADGRG6, BMPER, PHLDA1, LOXL1, CCL8, PTP4A1,
PFN2, FBN3, PIGX, NIP7, PWWP2B, GAB2, STK26, DIO3, ACSF2, HERPUD1, GDF7, FRK, TNIK, JKAMP, DNAJB8-AS1, MC1R, SEC24B, UBAC2, ASGR1, ICOSLG, CHCHD6, DSEL, TP53I3, ZNF84, UBE2G2,
GPER1, FLJ44511, CCNDBP1, IFT46, IMMT, TTC19, RAB25, TFG, IVNS1ABP, GARIN1A, SLC10A3, BCL2L11, ATG16L2, ZNF555, DDOST, PIGT, RABIF, SRGAP1, ABHD1, SYT8, SNTA1, RAB6A, ERMP1, POPDC1-AS1, SLC44A1,
CCDC92, VCL, CRYBA2, MIEF1, TNFAIP8, POLR1H, TAGLN, SUGP1, BICRAL, MACIR, ELAPOR1, MTMR3, MIR4440, SH2D4B, UBASH3B, CLIP1, PLXNA2, LCN8, TSPAN15, TRPC1, PCIF1, ZNF737, EFNA2, TMEM150A, SSX2IP,
CLDN11, CPLANE1, NEU3, LOC554206, MIR663A, HEATR3, PIN1, SOD2, PCSK1N, KCNB1, DAPK3, MPND, TCP11, LINC02875, CYB5D1, JAG1, ANAPC11, ACTR3C, MIR4643, MIR4655, ASB6, RNF39, CNTNAP4, SCAF11, THAP9,
UIMC1, TRDMT1, ATP6V1A, RAB11FIP2, DDX23, FYN, NSMAF, HOXC6, PRSS48, SMYD3, GORASP2, BMPR1A, TOR1AIP1, UBR5, GUSBP4, KHDC1, MESP1, FYTTD1, FBXO7, RPLP0, DDIT4, CDS2, SRSF4, MSRB2, PPP2R5E,
PACS1, MRPL38, PAGR1, MYL9, ACP6, UNC79, PCNP, ZNF611, CCDC7, NDRG1, MORC2, MIR1245A, NFE2L2, PRPF4, PSMB4, OGG1, METTL2B, VPS35L, ZXDB, YY1AP1, HHIP, S100A1, FAM217B, ARID2, ALKBH4,
KCTD12, PSMG2, PICALM, FAM168A, STIM1, LAMTOR5, GLIPR2, DEPDC5, SPATA24, MTRES1, ZBTB21, ARV1, LOC100499194, TIAL1, NGDN, ANKRD19P, CDC37, ALDH3A2, CFAP210, STK4, QTRT1, AKR1C2, INTS10, RSPH6A, MMP10,
ITFG2, RREB1, PDIA4, HSF2BP, MIB1, ZNF572, TBC1D23, TGFBR1, PLLP, ANKRD53, BIK, B3GALT5-AS1, KLF5, NRN1L, MIR3960, TAFA3, PCDHB3, LHFPL5, SH2D6, CCDC174, TUBE1, TULP2, SLC29A1, DCPS, RNU5D-1,
NGFR, SAA3P, HSPA13, CEP350, CDC7, SP8, KCNV1, CENPN, SLC61A1, SNAI1, NIPBL, TRIM8, COQ6, FDXACB1, PRSS30P, ARHGAP29, ZCCHC4, WDR54, TBC1D25, LOC63930, ZNF639, LINC00518, NFATC2, HP1BP3, DUSP5,
ZKSCAN1, LOC283194, UBE2E3, CFAP68, ATP6V1F, SDC4, EIF1B, B4GALNT2, PPP1R42, CCNG2, ANKRD55, SLC25A12, TAB2, SF3A3, TCEAL1, PRKAB2, CAPN1, TMBIM6, PPP4C, DCTD, PLCB3, RAD52, LYST, CAPN5, TUBA4B,
SPART-AS1, ELMOD2, KITLG, FAAP24, MIR630, SLC49A4, TIMM44, CCNB2, TUT4, HTR5A, CPS1-IT1, CCDC144BP, REPS1, TSSK3, SNCA, ZNF761, TMEM175, FOXD2, DMRTA1, ZNRF1, LOC100506023, PDE3B, LOC100128164, DPH6, TALDO1,
CEP55, GH1, ATRNL1, ZNF839, TM4SF18, LINC00324, GCH1, SFTPA2, CHD8, XKR4, ARHGEF10, MCM10, CTDNEP1, ATOH7, ANKLE1, PCDHB9, CDK10, DDX49, ADRA1D, MRPS2, ARF4, PRKAR1A, UPF3A, RANBP17, DEAF1,
PPP6C, ACAA1, BCAR1, KCNK5, ATP2A3, KLHL8, NAA50, DHRS4L1, FAM241B, DUSP7, SLC39A11, SNX30, ADAM23, ATL1, H2BC8, TP53I13, WNT9A, GSTZ1, PCDHB14, MEGF10, LOC256880, SLC39A14, SLC29A2, SIRT3, GAN,
HES3, HDHD5, TANGO6, SRP9, IL15RA, TRIB3, DOCK1, NKX2-1, CTDSP1, RNF215, THAP3, MTREX, LGALS2, CFAP90, MST1P2, MIR4522, PAICS, SLC9A4, C18orf54, SLC30A10, RIGI, VSIG10L, KMT5B, AFDN, E2F3,
MCFD2, EIF5, BRCA2, TRA2B, VLDLR, LNPEP, TP53, NANS, TREH, PCNA, ALDH5A1, PEAR1, MAP2K1, CHPF, INPP5A, GDPD3, NCALD, DEK, IKBKB, FZR1, SEC23IP, SNORD28, FOXO1, MIR3659, ATP5MJ,
AAA1, FGFBP3, EIF1, FOLH1B, STX3, FASTKD4, BDP1, ZDHHC17, HIPK3, PRSS35, TBX10, PLEKHH1, FAM131C, AFG3L1P, PSG6, FAAH2, UBE2D4, RPL27, PRCP, C2CD4A, LINC02389, EVA1C, LPGAT1, MIS18BP1, MYCL,
ARID4B, LRRC37A3, MAP3K4, PIPOX, NPHP3, FST, CUTA, PANK2, IL17D, SCARNA12, PDGFC, RPS14, LYSMD3, LRRK2, RADIL, DMTF1, GIGYF1, ARFGAP1, CHD4, MIEF2, HSDL2, SLC9A7, DMAC2L, LRIG3, JAG2,
PARM1, RERE, CNTN4, TMCO4, GRIK2, GRIN3B, TRIM45, PNISR, HADHB, ACBD4, NDUFA9, MYO7A, MOB3A, PCTP, TTC39A, CNPPD1, SH3PXD2B, MIR1181, SPINK2, CEBPD, ZNF552, GPKOW, MTX2, KYAT1, TIGD3,
ASAH2B, TINCR, TNFRSF10A-DT, MDP1, BRD7, COL1A2, RNASEH2C, ZNF691, INPP4B, SEPTIN7P9, GPR37, NEK10, KMT5C, CKS1B, ANKRD27, ARL8B, MYOCD, VEZT, APOBEC1, RGS3, CD82, RAB8A, SLC25A40, NPTX1, KIFAP3,
PRIMA1, OAZ2, GGA2, OAZ1, USP53, ADGRF3, SEC31A, HNRNPA0, MPZL2, HSD17B6, PLEKHF1, SLC1A5, ZNF503-AS2, PSMC3IP, FGF7, PTP4A2, PHYKPL, TBC1D22A, SETDB2, MED13, COPS7B, ZNF142, NELFCD, DGCR5, TRAK2,
CTSV, SLC38A8, ZMYM5, BCL11B, KIF21B, FRAT1, YBEY, LOC399815, PPIL6, ZNF251, ANKMY1, CCR5, TSPAN14, MUC1, PDZD7, FMC1, JDP2, RHBDD2, PTPRD, ABT1, RNF38, SLC18B1, MTUS1, SEH1L, BCL2L13,
ERLN, BCRP2, ATF7IP, BCKDHA, AVIL, UBAC1, ASS1, BLVRB, MNS1, HNRNPLL, ZNF613, LINC00235, EPS8, SCAMP1, UCHL5, ACE, LOC100507194, DYNC2I1, DAB2, USP2, REXO2, MIR4322, GREB1, CYC1, PAIP2B,
NRARP, TIPARP-AS1, COA8, PCDH7, NHSL3, HEY2, ANKRD46, PDCL3, CHMP4A, CLNS1A, H2AC20, SOWAHB, GLTPD2, MIR4787, ZNF616, ACBD7, HSPBAP1, OTULINL, SAPCD2, ZNHIT2, CD38, SPPL2A, TBL2, STK32C, RNF207,
PIGZ, DENND6B, ZNF324, POLQ, KCTD19, SLC16A2, RPS10-NUDT3, WDR26, HAUS6, HEATR1, PTER, FHIP2A, PRSS27, POMC, ACTR2, EPDR1, AAMP, BARX2, HLA-H, MATN2, PPIL1, NTRK1, IRX3, ITGA2, GOT2,
JRK, ZFHX3, CHAC2, CCDC40, ARHGEF39, PPIL3, NOL4, MAGEL2, FLJ13224, SIK3, SNORD15A, MIR4687, FAM194C, HERC6, EAF2, SALL4, MYO1B, ASB8, GGACT, RRP8, AJAP1, TYW2, MXD3, RPS4X, ZYX,
PMS2P1, TMEM147, ZMYND11, WIPF3, CNPY1, MIR2861, PPP2CB, MIR153-1, SLC12A5, RPSAP52, MAP3K3, NUP153, DYM, LCTL, GARNL3, PRRC2C, HCG4, SOD3, ANKS6, SLC37A4, NPHP3-AS1, SMAD2, ADK, CUL2, GDPGP1,
MIR3684, LTBP2, LMNB1, CCN2, S100A16, TMEM106B, ELF3, KMT2A, LOC554223, CPNE2, ZBTB6, MED17, CTNNA1, SCN2A, FLJ36777, PEBP4, H2AJ, KCNJ9, LOC440117, LPCAT4, AP1G2, ECD, LRP2, NDST2, HELQ,
ARL6IP4, MIR1180, C17orf75, LOC440700, CALCB, KLHL3, HARS2, EID2B, MBTPS1, ATOSA, VSIR, LPIN1, CYSTM1, OGFOD1, RASA4CP, RBM39, B3GLCT, MGC12916, SARAF, UGP2, TMEM39B, ACOT1, CENATAC, TNS1, CCER1,
BPNT1, MSTO2P, PTCD3, FBF1, TH, GNRHR2, SLC26A6, LOC339874, LUC7L2, FUOM, MIR26A1, KLF16, U2AF1L4, TMEM186, PHLDA2, RAET1K, RSPH4A, MB21D2, MIR4434, SZRD1, ODR4, COG8, FOSB, LBX2, TMPRSS13,
LOC642852, AXIN2, EPHA4, NUCB1, CTSO, OR10V2P, DOK2, PPA1, ABI1, FUT4, ERMARD, PIP4K2B, USP43, PRPF38B, CRELD1, APOBEC3B, LRAT, CDC34, SOCS7, ZC3H7A, TGS1, EIF2S3, EML3, LTC4S, SULT1A2,
YARS2, LINC00272, PISD, HNRNPL, CTR9, PDZRN3, KPNA6, FZD7, SRFBP1, LRRC8A, MXI1, HOXD10, ZNF702P, ARF5, TCAM1P, PLGRKT, MIR4281, PRDX1, MYO15B, DCC, SDK2, CNOT6L, FERMT3, TMEM258, TMEM74B,
HMCN1, STAG3L4, OLFML3, REEP1, USP21, FAM117B, GRIK4, RELL2, SPP1, DAP3, FGF18, ROMO1, TNFRSF25, FTX, NOXA1, INTS1, GTSE1-DT, TMEM208, TLN2, CSK, TNFRSF21, LOC648987, TMEM266, SLC9A8, KCTD15,
BTBD1, MARVELD3, SUMO2, CACNB2, MRPL57, MGC16275, ACER2, GBA1, SF3B6, TUBGCP3, PAH, FOXQ1, VGLL3, NOD1, SLC9A2, CTCFL, SNORA21, STARD10, OXTR, EGFLAM, JUND, CUX1, SLC46A1, MRPL51, H1-2,
BAG2, TRMT112, MEIS2, KCNG1, H4C5, BRD3, LCOR, AK9, FOXO3, GATC, GPR3, PLEKHM1P1, PSMD8, NR6A1, SLCO3A1, PTPN6, RPL23AP82, ALMS1, GCG, STON1-GTF2A1L, SAP30L, PGM2, ICAM4, AKAP8L, GRINA,
CAMK2D, CREBBP, FOXJ2, TDRKH, MTO1, NOM1, LPP-AS2, DDX1, CEP152, MIR155HG, FKBP5, EHD1, ZBTB16, WWC1, ATM, C7orf57, NAPB, TOR2A, MIR663B, RNH1, OR2L13, DEFB123, RILPL2, FAT1, NFIL3
